# SIRT1

Organism: Homo sapiens
Source: miEAA, NPInter mature

microRNAs (14):
- hsa-miR-331-3p
- hsa-miR-22-3p
- hsa-miR-5688
- hsa-miR-155-3p
- hsa-miR-485-3p
- hsa-miR-495-3p
- hsa-miR-154-3p
- hsa-miR-135a-5p
- hsa-miR-374a-3p
- hsa-miR-487a-3p
- hsa-miR-409-5p
- hsa-miR-196b-3p
- hsa-miR-466
- hsa-miR-200c-3p
